Photoreceptor Cell Retina Mouse
Mus musculus, Enrichr library CellMarker 2024

Set type: marker genes of a cell type
Resource: http://bio-bigdata.hrbmu.edu.cn/CellMarker/

Genes (11):
Crx, Gnat1, Gnat2, Gnb3, Nrl, Nr2e3, Onecut1, Otx2, Pdc, Prdm1, Rom1
